Organism: Homo sapiens
Source: Enrichr library GTEx Tissues V8 2023
Set type: genes expressed above or below average in a tissue or tissue sample
Resource: https://gtexportal.org/home/

Up-regulated or higher (55):
- PLA2G4D (phospholipase A2 group IVD)
- TMPRSS11D (transmembrane serine protease 11D)
- HPGD (15-hydroxyprostaglandin dehydrogenase)
- CYP27C1 (cytochrome P450 family 27 subfamily C member 1)
- ISL1 (ISL LIM homeobox 1)
- ALOX12 (arachidonate 12-lipoxygenase, 12S type)
- TMPRSS11E (transmembrane serine protease 11E)
- ESR1 (estrogen receptor 1)
- AADACL4 (arylacetamide deacetylase like 4)
- DIO3 (iodothyronine deiodinase 3)
- HCG22 (HLA complex group 22)
- FABP5 (fatty acid binding protein 5)
- PI16 (peptidase inhibitor 16)
- SPINK6 (serine peptidase inhibitor Kazal type 6)
- EVX1 (even-skipped homeobox 1)
- MMP10 (matrix metallopeptidase 10)
- MATN2 (matrilin 2)
- EDN3 (endothelin 3)
- FBLN1 (fibulin 1)
- HOXA13 (homeobox A13)
- BMP4 (bone morphogenetic protein 4)
- NUAK2 (NUAK family kinase 2)
- GLIS1 (GLIS family zinc finger 1)
- RSPO1 (R-spondin 1)
- ADAM33 (ADAM metallopeptidase domain 33)
- OSR2 (odd-skipped related transciption factor 2)
- EDN2 (endothelin 2)
- CPA6 (carboxypeptidase A6)
- HOXD10 (homeobox D10)
- SALL3 (spalt like transcription factor 3)
- TMPRSS11A (transmembrane serine protease 11A)
- GSTM2 (glutathione S-transferase mu 2)
- FGF10 (fibroblast growth factor 10)
- MASP1 (MBL associated serine protease 1)
- AR (androgen receptor)
- ADAMTSL5 (ADAMTS like 5)
- NXNL2 (nucleoredoxin like 2)
- WNT2B (Wnt family member 2B)
- HOXD13 (homeobox D13)
- MATN1 (matrilin 1)
- HOXD12 (homeobox D12)
- HOXD11 (homeobox D11)
- CGNL1 (cingulin like 1)
- EDNRA (endothelin receptor type A)
- SERPINB4 (serpin family B member 4)
- SFRP1 (secreted frizzled related protein 1)
- GDF7 (growth differentiation factor 7)
- SERPINB3 (serpin family B member 3)
- HOXD9 (homeobox D9)
- LPAR6 (lysophosphatidic acid receptor 6)
- SOX7 (SRY-box transcription factor 7)
- SERPINB13 (serpin family B member 13)
- HPSE2 (heparanase 2 (inactive))
- PRSS12 (serine protease 12)
- GABRE (gamma-aminobutyric acid type A receptor subunit epsilon)

Gene list: Vagina Female 60-69
